GOBP_HEME_B_BIOSYNTHETIC_PROCESS
Homo sapiens, MSigDB 2026.2.Hs, GO biological process

heme B biosynthetic process

Exact source: GO:0006785

Members (9):
ALAD, ALAS1, ALAS2, CPOX, FECH, HMBS, PPOX, UROD, UROS
